Organism: Mus musculus (genes given as human orthologs)
Source: Harmonizome dataset MPO Gene-Phenotype Associations
Set type: phenotype
Association: gene-phenotype associations from phenotyping studies of knockout mice
Measurement: association by various assays depending on phenotype

Genes (153):
ABCA4, ACER1, ACTN4, ALDH16A1, AP3B1, AP3D1, APOE, ARHGAP25, ARHGAP35, ASNS, ATP8A1, ATP8A2, B4GALNT3, BBS4, BEST1, BLOC1S3, BLOC1S4, BLOC1S5, BLOC1S6, BMP7, C1QTNF5, CASP3, CCL13, CCR2, CDKN1B,
CDKN2A, CEP290, CFAP36, CFH, CHM, CLCN2, CLCN7, CLN8, CRB1, CRB2, CRX, CSNK2A1, CTNS, DCC, DCT, DPH1, DTNBP1, ECE1, EDNRB, EFEMP1, ELOVL4, FAM151B, FAT1, FGF10, FOXC1,
FOXC2, FUZ, GAS1, GNPAT, GPNMB, GPR143, GSK3A, HPS1, HPS3, HPS4, HPS5, HPS6, HS2ST1, KDM4D, KDM8, KIT, KITLG, KXD1, LCA5, LDLR, LMO7, LRP5, LYST, MAB21L1, MAB21L2,
MAP3K1, MED1, MERTK, MFRP, MITF, MRPL10, MSX2, MYO7A, NAGLU, NCOA6, NDP, NF1, NPHP4, OAT, OCA2, OTX2, PAX2, PAX6, PDGFB, PDGFC, PDPK1, PEDS1, PHACTR4, PIAS2, PITX3,
PKNOX1, PMEL, PRIMPOL, PROM1, PRPF3, PRPF31, PRPF8, PRPH2, RAB38, RBP1, RETREG3, RHO, RPE65, RS1, RTBDN, RUNDC1, SAXO6, SECISBP2, SEMA4A, SERPINC1, SERPINF1, SETD4, SETMAR, SIRT1, SLC24A5,
SLC30A8, SLC35F6, SLC45A2, SLC9A8, SMOC1, SOD2, SPNS2, STRA6, TBC1D32, TCF4, TCF7L1, TFAP2A, TIMP3, TLR4, TMC8, TRAPPC6A, TSFM, TUB, TULP1, TYR, TYRP1, UNC119, VLDLR, VPS33A, VSX2,
WHRN, XXYLT1, YDJC

Gene list: abnormal eye pigmentation
change in the normal pigmentation of the eye to another color, or lack of color (Mammalian Phenotype Ontology, MP_0001324)
Link: http://www.informatics.jax.org/searches/Phat.cgi?id=MP:0001324
